Cell type: Tuft cells, Pancreas
Species: Mus musculus
Database: singleCellBase
Papers: The Gustatory Sensory G-Protein GNAT3 Suppresses Pancreatic Cancer Progression in Mouse
Tissue: Pancreas

Markers, PMID 32882403 (3):
- Dclk1 (doublecortin-like kinase 1)
- Pou2f3 (POU domain, class 2, transcription factor 3)
- Vav1 (vav guanine nucleotide exchange factor 1)
